SUMO ligase activity
Drosophila melanogaster, Gene Ontology annotations

Catalysis of the transfer of SUMO to a substrate protein via the reaction X-SUMO + S = X + S-SUMO, where X is either an E2 or E3 enzyme, the X-SUMO linkage is a thioester bond, and the S-SUMO linkage is an isopeptide bond between the C-terminal amino acid of SUMO and the epsilon-amino group of lysine residues in the substrate.

Identifier: GO:0061665
Parent terms: is a SUMO transferase activity; is a ubiquitin-like protein ligase activity
Aspect: molecular function
Evidence codes: IBA biological aspect of ancestor; IMP mutant phenotype; ISS sequence or structural similarity

Genes annotated directly (2):
- sr (stripe): enables, ISS
- Su(var)2-10 (Suppressor of variegation 2-10): enables, IMP (has input Rel; has input Sumo; part of negative regulation of peptidoglycan recognition protein signaling pathway; occurs in cytosol) PMID:34370736; ISS; IBA

Genes annotated directly: enables, IBA (5):
cerv, CG42299, CG42300, qjt, tna
